Organism: Homo sapiens
Source: Harmonizome dataset NURSA Protein-Protein Interactions
Set type: interacting protein
Association: protein-protein associations by co-occurrence of proteins in complexes recovered using IP-MS
Measurement: protein complex by immuno-precipitation followed by mass spectrometry

Genes (2):
CIC ATXN1L

Gene list: ATXN1
ataxin 1. The autosomal dominant cerebellar ataxias (ADCA) are a heterogeneous group of neurodegenerative disorders characterized by progressive degeneration of the cerebellum, brain stem and spinal cord. Clinically, ADCA has been divided into three groups: ADCA types I-III. ADCAI is genetically heterogeneous, with five genetic loci, designated spinocerebellar ataxia (SCA) 1, 2, 3, 4 and 6, being assigned to five different chromosomes. ADCAII, which always presents with retinal degeneration (SCA7), and ADCAIII often referred to as the `pure' cerebellar syndrome (SCA5), are most likely homogeneous disorders. Several SCA genes have been cloned and shown to contain CAG repeats in their coding regions. ADCA is caused by the expansion of the CAG repeats, producing an elongated polyglutamine tract in the corresponding protein. The expanded repeats are variable in size and unstable, usually increasing in size when transmitted to successive generations. The function of the ataxins is not known. This locus has been mapped to chromosome 6, and it has been determined that the diseased allele contains 41-81 CAG repeats, compared to 6-39 in the normal allele, and is associated with spinocerebellar ataxia type 1 (SCA1). At least two transcript variants encoding the same protein have been found for this gene. [provided by RefSeq, Jan 2010] (NCBI Entrez Gene Database, 6310)
Link: http://www.ncbi.nlm.nih.gov/gene/6310
